Organism: Macaca mulatta
Source: Gene Ontology annotations
Aspect: cellular component
Evidence codes: IBA biological aspect of ancestor; IEA electronic annotation

Genes annotated directly (4):
- ANKRD52 (ankyrin repeat domain 52): part of, IBA
- PPP4R4 (protein phosphatase 4 regulatory subunit 4): part of, IBA; IEA
- ANKRD28 (ankyrin repeat domain 28): part of, IEA; IBA
- ANKRD44 (ankyrin repeat domain 44): part of, IBA

Genes annotated directly: part of, IEA (5):
- PPP2R1A (protein phosphatase 2 scaffold subunit Aalpha)
- PPP2R2A (protein phosphatase 2 regulatory subunit Balpha)
- PPP2R2B (protein phosphatase 2 regulatory subunit Bbeta)
- PPP2R2C (protein phosphatase 2 regulatory subunit Bgamma)
- PPP2R2D (protein phosphatase 2 regulatory subunit Bdelta)

Further genes annotated to more specific terms (48):
- A0A1D5R818
- A0A5F7ZI07
- A0A5F8AEL1
- A0A5F8AIH6
- CNEP1R1 (CTD nuclear envelope phosphatase 1 regulatory subunit 1)
- F6PNW7
- HRAS (HRas proto-oncogene, GTPase)
- IER5 (immediate early response 5)
- ITPR1 (inositol 1,4,5-trisphosphate receptor type 1)
- LOC114669841
- MRAS (muscle RAS oncogene homolog)
- NCK1 (NCK adaptor protein 1)
- NKD1 (NKD inhibitor of WNT signaling pathway 1)
- PPP1CA (protein phosphatase 1 catalytic subunit alpha)
- PPP1CB (protein phosphatase 1 catalytic subunit beta)
- PPP1R10 (protein phosphatase 1 regulatory subunit 10)
- PPP1R12A (protein phosphatase 1 regulatory subunit 12A)
- PPP1R15A (protein phosphatase 1 regulatory subunit 15A)
- PPP1R15B (protein phosphatase 1 regulatory subunit 15B)
- PPP1R3A (protein phosphatase 1 regulatory subunit 3A)
- PPP1R3B (protein phosphatase 1 regulatory subunit 3B)
- PPP1R3C (protein phosphatase 1 regulatory subunit 3C)
- PPP1R3D (protein phosphatase 1 regulatory subunit 3D)
- PPP1R3E (protein phosphatase 1 regulatory subunit 3E)
- PPP1R3F (protein phosphatase 1 regulatory subunit 3F)
- PPP1R3G (protein phosphatase 1 regulatory subunit 3G)
- PPP2CB (protein phosphatase 2 catalytic subunit beta)
- PPP2R1B (protein phosphatase 2 scaffold subunit Abeta)
- PPP2R3A (protein phosphatase 2 regulatory subunit B''alpha)
- PPP2R5A (protein phosphatase 2 regulatory subunit B'alpha)
- PPP2R5B (protein phosphatase 2 regulatory subunit B'beta)
- PPP2R5C (protein phosphatase 2 regulatory subunit B'gamma)
- PPP2R5D (protein phosphatase 2 regulatory subunit B'delta)
- PPP2R5E (protein phosphatase 2 regulatory subunit B'epsilon)
- PPP3CA (protein phosphatase 3 catalytic subunit alpha)
- PPP3CB (protein phosphatase 3 catalytic subunit beta)
- PPP3CC (protein phosphatase 3 catalytic subunit gamma)
- PPP3R1 (protein phosphatase 3 regulatory subunit B, alpha)
- PPP4C (protein phosphatase 4 catalytic subunit)
- PPP4R1 (protein phosphatase 4 regulatory subunit 1)
- PPP4R2 (protein phosphatase 4 regulatory subunit 2)
- PPP4R3A (protein phosphatase 4 regulatory subunit 3A)
- PPP4R3B (protein phosphatase 4 regulatory subunit 3B)
- PRR3 (proline rich 3)
- PTPA (protein phosphatase 2 phosphatase activator)
- SHOC2 (SHOC2 leucine rich repeat scaffold protein)
- TOX4 (TOX high mobility group box family member 4)
- WDR82 (WD repeat domain 82)

GO term: protein serine/threonine phosphatase complex
A complex, normally consisting of a catalytic and a regulatory subunit, which catalyzes the removal of a phosphate group from a serine or threonine residue of a protein.
Identifier: GO:0008287
Parent terms: is a phosphatase complex
Child terms with annotated genes: protein phosphatase type 2A complex (21); protein phosphatase type 1 complex (20); calcineurin complex (5); protein phosphatase 4 complex (5); Nem1-Spo7 phosphatase complex (2)
